# ADGRF2 IDG GPCR ARCHS4 coexpression

Organism: Homo sapiens
Source: Enrichr library ARCHS4 IDG Coexp
Set type: genes whose expression correlates most with the named gene across public RNA-seq samples
Resource: http://amp.pharm.mssm.edu/archs4

Genes (299):
ABCA9, ABCC9, AC008072.1, AC009060.1, AC009299.4, AC026150.6, AC073333.1, AC079248.1, AC079753.4, AC130709.1, AC156455.2, ACKR2, ACOT11, ADAM32, ADAMTSL3, ADAP1, AGO2, AKR1B15, AL023806.1, AL121578.7, AL136097.1, AL138479.3, ALG11, ALPK1, ANKLE1,
ANKMY1, ANKRD20A19P, ANKRD36BP2, AP002962.1, ARHGAP28, ARL10, ARL17A, ASB3, ASB4, ASTN2, ATP10B, ATP5F1AP10, ATP9B, ATXN3, B4GALNT2, BLOC1S6, BORCS8, BTBD19, C10orf53, C20orf141, C2CD3, C4orf36, C9orf152, CACNA1A, CAPS2,
CARD10, CCDC122, CCDC125, CCDC144A, CCDC169, CCDC185, CECR7, CFAP144P1, CFAP54, CFAP69, CFAP92, CHRNA2, CLEC2B, CLN5, CMSS1, CNKSR3, CNTNAP3B, CSMD1, CSTPP1, CTB-134H23.2, CYB5R4, CYB5R5, CYP3A5, CYP46A1, CYSLTR1,
DELEC1, DLGAP3, DNAJB8, DNM1P51, EFCAB12, EFCAB3, EFCAB6, ELOA2, EPB41L4A, EPPIN, ERVW-1, EVX2, FAM120C, FAM169BP, FAM228B, FAM241A, FAM27D1, FAM27E3, FAM9A, FBXL2, FBXO15, FCRL5, FGF13, FLRT2, FOXD4L5,
FOXL2NB, FRK, FSIP2, FTO, GADL1, GALR1, GARIN4, GARIN5B, GLIPR1L2, GNRHR2, GOLGA2P9, GOLGA6C, GOLGA6L10, GOLGA6L17P, GOLGA6L2, GOLGA6L22, GOLGA6L3P, GOLGA6L6, GOLGA6L7, GPC2, GPR137C, GRM2, GSG1, GSG1L, GSTO2,
GTF2IP20, HELB, HLA-DQA1, HLA-F, HLA-V, HNRNPA1P54, HOOK3, HOXB13, HTN1, HTN3, HTRA4, IFT81, IGSF9, INO80C, INTU, KCNB1, KCNE4, KCNJ5, KCNJ6, KCNK6, KCNV1, KDELR1, KIAA1328, KIAA2012, KIF6,
KIR3DX1, KRT26, KYNU, LDHAL6CP, LINC02898, LOXHD1, MAB21L3, MCF2L2, MECOM, MGAT4C, MIPOL1, MORC4, MROH7, MTRFR, MUC3A, MYLK3, MYORG, NADSYN1, NAV3, NBPF3, NDP, NEDD4, NOPCHAP1, NPIPB4, NRN1,
NUPR1, NUTF2P2, NXNL2, ODF2L, OLA1P3, OR11A1, ORC4, OTOG, P4HA2, PABPC1L2A, PARP11, PARP15, PCDHA4, PCSK5, PDE10A, PDP2, PEAK1, PGM5P2, PGPEP1, PIPSL, PITPNM3, PKD1L2, PLCXD3, POTEC, POU2AF1,
PPIAL4G, RASEF, RBM47, RBMS3, REXO1L1P, RNFT2, ROCK1P1, RP1-130L23.1, RP11-100G15.12, RP11-1023L17.2, RP11-104H15.12, RP11-124L9.2, RP11-12A20.7, RP11-157L3.11, RP11-216M21.1, RP11-307A17.2, RP11-404K5.2, RP11-432M8.5, RP11-434D2.9, RP11-452D2.2, RP11-455G16.1, RP11-457D20.2, RP11-47I22.4, RP11-483E23.2, RP11-526A4.1,
RP11-536C10.3, RP11-566K19.5, RP11-574M7.1, RP11-578F21.4, RP11-613H2.1, RP11-749H20.3, RP11-814E24.1, RP11-822E23.6, RP11-844G16.1, RP11-974F13.5, RP13-279N23.2, RP5-1063M23.3, RPAP2, RPL23AP66, SCGB3A2, SCLY, SCN2B, SEPTIN7P2, SFT2D2, SHANK1, SHC4, SHISA9, SHISAL2A, SHROOM4, SLC14A2,
SLC22A20P, SLC35G6, SLC44A3-AS1, SLC4A5, SLFN12L, SMG1P7, SPACA4, SPATA31E1, SPATA6L, SPDYE10, SRD5A1, STARD9, STK33, SULT1B1, SZT2, TARM1, TBC1D29P, TBC1D3P5, TCAF2, TCF21, TEX35, TEX9, TMC2, TMEM182, TMEM191A,
TMEM191B, TMEM191C, TMEM212, TMEM78, TOGARAM2, TPH2, TRAPPC3L, TRIM17, TTC34, TTC7B, UNC80, UTS2B, WDPCP, WDR87, WFDC1, WTIP, XRCC2, ZC3H11D, ZDHHC15, ZNF445, ZNF471, ZNF585B, ZNF670-ZNF695, ZSCAN30
